Organism: Mus musculus
Source: DoRothEA
Confidence scale: A (highest, curated) to E (lowest, predicted from motifs or co-expression)

Confidence C, positive mode of regulation (48):
Gmds Ccdc12 Gna12 Auts2 Zfp217 Bhlhe40 Ier5 Lims1 Vopp1 Zfp36l1 Sec14l1 Zfp36l2 Ubc Lmna Cmip Spred2 Egr2 Rock2 Klf6 Abcc1 Sh3bp5 Akap13 Mical2 Tnrc6b Pim1
Tgif1 Kazn Fosl1 Ptgs2 Cuedc1 Ehd1 Bach1 Kcnma1 Foxk1 Tiam2 Clu Zbtb20 Ampd3 Slc12a8 Smarca2 Rtn4 Ehf Fhad1 Tbc1d14 Egfr Kalrn Wwtr1 Dmd

Transcription factor: Junb (jun B proto-oncogene, AP-1 transcription factor subunit)
